Organism: Homo sapiens
Source: Enrichr library DisGeNET
Set type: genes associated with a disease
Resource: https://www.disgenet.org

Genes (12):
- ACP5 (acid phosphatase 5, tartrate resistant)
- CFAP410 (cilia and flagella associated protein 410)
- COL10A1 (collagen type X alpha 1 chain)
- COL2A1 (collagen type II alpha 1 chain)
- FN1 (fibronectin 1)
- GPX4 (glutathione peroxidase 4)
- MAPT (microtubule associated protein tau)
- MMP13 (matrix metallopeptidase 13)
- PAM16 (presequence translocase associated motor 16)
- PCYT1A (phosphate cytidylyltransferase 1A, choline)
- TARDBP (TAR DNA binding protein)
- TRPV4 (transient receptor potential cation channel subfamily V member 4)

Gene list: Strudwick syndrome
